Set: Decreased Germinal Center B Cell Number MP:0008178
Species: Mus musculus
Database: Enrichr library MGI Mammalian Phenotype Level 4 2024
Set type: genes associated with a phenotype
Resource: http://www.informatics.jax.org/

Genes (14):
- Sh2d1a (SH2 domain containing 1A)
- Cdh17 (cadherin 17)
- Mir210 (microRNA 210)
- Dock8 (dedicator of cytokinesis 8)
- Cd274 (CD274 antigen)
- Galnt1 (polypeptide N-acetylgalactosaminyltransferase 1)
- Map3k14 (mitogen-activated protein kinase kinase kinase 14)
- Tnfsf15 (tumor necrosis factor (ligand) superfamily, member 15)
- Sik3 (SIK family kinase 3)
- Zeb1 (zinc finger E-box binding homeobox 1)
- Cd84 (CD84 antigen)
- Bcl6 (B cell leukemia/lymphoma 6)
- Mir155 (microRNA 155)
- Il21 (interleukin 21)
